PMC7300082-41598 2020 66556 MOESM11 ESM.xlsx-Supplementary Table 10-HES1 HES1
Homo sapiens, Enrichr library Rummagene transcription factors

Study: PMC7300082
Set type: gene sets mined from supplementary tables of open-access papers
Resource: https://rummagene.com/

Genes (30):
TGFBI ALDH3B1 GNG2 PKD1 AGPAT4 CHPT1 IRF8 FASTKD4 RPS5 ADAM30 OCEL1 HBQ1 SLC2A2 ADAMDEC1 PCDH7 OR10A5 CLCA2 MCM7 EPRS1 RSAD2 PEMT SMARCC1 DHCR7 INHA RNH1
GZMA NDUFC2-KCTD14 ROCK1 NDUFC2 OR10A2
